Transcription factor: GBX2 (gastrulation brain homeobox 2)
Species: Homo sapiens
Database: ChEA3 tissue library, lung
Content: genes co-expressed with the factor in samples of this tissue

Co-expressed genes (300):
AURKB, DHX37, PITX3, DDX12P, RP11-474G23.1, CTD-2139B15.1, VAX2, AC005307.3, DAP3, RTEL1, LRPPRC, OR10AE3P, RP11-49P4.7, AC006486.9, CDCA3, RP11-475E11.9, WDR4, CTB-60B18.22, CALR3, RP11-109L13.5, TROAP, PTCD3, NOP2, HJURP, RCC1,
MAP3K14, AC006538.4, CTB-14A14.2, CTPS1, BOLA2P1, WDR70, SACK1D, AC145212.1, CCDC137, KIF4B, OR8B9P, EXOSC3, RRM2, UNCX, RPS6KB2, ACAD9, CHTF18, RP5-862P8.3, KHDC4, CDC6, H2BC13, MECR, WT1, DNAJC11, GPHN,
CT62, GARIN5A, H2AC3P, ABCC11, DDX27, UFSP1, RBM15, AF131216.1, RRP7BP, HAPLN2, TCHH, DAMA-236L13.20, PMS2P1, AJM1, TAF13, PUS1, H2AC10P, KLF2P3, ZNRF2P3, ATXN7L2, RAD51AP1, ADGRF3, PUS7, RP11-977G19.10, MYBBP1A,
KCNK15, HCG4P5, AC004987.10, RAD54L, CDCA2, GAPDH, SRSF2, KCTD13, TRAIP, ADRA2C, PPAN, RBM19, TEKT4P2, FANCA, DBF4B, RFC5, PSMD1, C19orf81, GATA4, RP11-22B23.1, RP11-77K12.1, EMG1, PDSS1, ST7L, FOXL2,
CCDC142, AC141586.5, PMS2P4, HOXD11, H2BC7, PEX14, PKMYT1, VSIG8, DDX31, CKS1B, RRP9, RMND1, CRH, AC018712.2, HNRNPA2B1, TFAP2A, SMG5, DNAAF19, ADCK5, USP39, MELK, RP11-96L14.8, ZNF786, NUP43, H2AC11,
NOP58, MMP17, H4C16, ID3, PMS2, H3C8, CCR10, MAGOHB, UBE2C, SLC45A1, BRME1, XXBAC-BPG246D15.9, MCIDAS, RPS21, CIP2A, TFPI2, TEDC1, ANAPC7, BUB1, LNP1, RNGTT, RP1-169K13.3, HROB, TMEM217, WRAP53,
RBM14-RBM4, UBE2S, ALG8, SYCP2L, CDCA8, ANKRD63, FBF1, PPAT, KLF14, DLX2, ISL2, H2BC15, NDOR1, POLR2A, BCL2L12, MCM10, HNRNPAB, ITFG2, DDN, PHF20, SART3, KREMEN2, RP11-53M11.5, TGIF1, IGF2BP3,
RBM39, NUP35, TRMT11, PHOSPHO2, IGHMBP2, METTL1, PANK4, NOM1, H4C3, CTC-512J12.6, SEMA4D, TIGAR, CROCCP2, TEAD4, RP11-1021N1.1, RP11-33B1.1, CLNS1A, TPM3, C5orf34, ARHGEF39, THUMPD2, GJB7, PFDN6, PAX3, SPMAP2L,
IFT80, FAM117A, KIFC1, H2BC4, EZH2, FANCG, REEP4, UTP14A, RP11-613H2.3, NOC4L, PRKDC, POLR1E, NPHP3-ACAD11, ISYNA1, NAGS, MNAT1, MAT2A, DIAPH3, SOX3, RFC3, FAHD2A, RP11-140C5.3, UBE2T, RP11-196G11.1, FIGNL2,
RNF121, SRSF10, CLTA, TAF2, RNF216, MSH2, MRPS30, RIPPLY2, PMF1-BGLAP, NCAPH, C1orf122, AURKA, TOE1, CGAS, TRIM37, RP1-313L4.4, SHC1, PPP6R3, AUP1, AC104532.2, POLR3B, ERCC6L, DNAJA1, HELLS, RAD1,
SRBD1, TRPC4AP, RP11-209A2.1, PYCR3, POLR2D, INO80B, CLPB, CTD-3105H18.16, MYO19, PRPF38B, ASPHD1, TFAP2C, MAGOH, RP11-446E24.4, ZNF775, NUP88, NOL10, GDF9, FAM86HP, ZNF852, MEOX1, H4C8, RP1-34B20.21, TMEM259, NANOGNBP3,
WDR3, NPY, RP11-262H14.5, PPIA, SUV39H2, FBXO47, C12orf57, ZC3HC1, IQGAP3, ELAC2, FAM43B, ZNF696, ZNF280C, DCUN1D4, MATN1, TRAPPC14, FZR1, FAM86GP, ARL14, POLQ, GPR19, PWP2, ABCB8, AL121578.7, MORN1
